Disease: lethal congenital contracture syndrome 12
Species: Mus musculus
Database: Alliance of Genome Resources disease annotations
Description: A lethal congenital contracture syndrome characterized by onset in utero that results in death in utero or during the perinatal period unless there is significant medical intervention, including mechanical ventilation and parenteral/ tube-feeding; however these patients also die in infancy or in the first years of life that has material basis in homozygous mutation in the dystonin gene on chromosome 6p12.
Identifier: DOID:0061268
Parent terms: is a lethal congenital contracture syndrome
Evidence codes: IEA electronic annotation

Associated genes (1):
- Dst (dystonin): implicated via orthology, IEA based on DST (Hsa)
